Gene set: ethyl tert-butyl ether
Species: Homo sapiens
Database: Harmonizome dataset CTD Gene-Chemical Interactions
Link: http://ctdbase.org/detail.go?type=chem&acc=C098546
Set type: chemical
Association: gene-chemical associations by manual literature curation
Measurement: association by literature curation

Genes (20):
- CYP2A6 (cytochrome P450 family 2 subfamily A member 6)
- UGDH (UDP-glucose 6-dehydrogenase)
- UQCRC1 (ubiquinol-cytochrome c reductase core protein 1)
- SLC27A2 (solute carrier family 27 member 2)
- GSTA5 (glutathione S-transferase alpha 5)
- POR (cytochrome p450 oxidoreductase)
- ALDH2 (aldehyde dehydrogenase 2 family member)
- EPHX1 (epoxide hydrolase 1)
- GSTA3 (glutathione S-transferase alpha 3)
- SOD2 (superoxide dismutase 2)
- CES3 (carboxylesterase 3)
- SLC27A5 (solute carrier family 27 member 5)
- ACOX1 (acyl-CoA oxidase 1)
- GPX1 (glutathione peroxidase 1)
- CYP1A1 (cytochrome P450 family 1 subfamily A member 1)
- CYP2E1 (cytochrome P450 family 2 subfamily E member 1)
- RBP4 (retinol binding protein 4)
- GSTA1 (glutathione S-transferase alpha 1)
- ECH1 (enoyl-CoA hydratase 1)
- FDX1 (ferredoxin 1)
